Organism: Homo sapiens
Source: Probes & Drugs

Targets (9):
- ALDH1A1 (aldehyde dehydrogenase 1 family member A1): biochemical pActivity 4.55
- CHRM1 (cholinergic receptor muscarinic 1): biochemical pActivity 4.85
- GLA (galactosidase alpha): biochemical pActivity 4.4
- HPGD (15-hydroxyprostaglandin dehydrogenase): biochemical pActivity 4.45
- HSD17B10 (hydroxysteroid 17-beta dehydrogenase 10): biochemical pActivity 4.5
- KDM4E (lysine demethylase 4E): biochemical pActivity 4.8
- LEF: biochemical pActivity 4.9
- TP53 (tumor protein p53): biochemical pActivity 8.2
- TSHR (thyroid stimulating hormone receptor): biochemical pActivity 4.6

Compound: (R)-Terazosin
